PMC7094317 F2
Homo sapiens, Enrichr library PFOCR Pathways 2023

Study: PMC7094317
Set type: genes read from a pathway figure of a published paper
Resource: https://pfocr.wikipathways.org/

Genes (10):
APC, CDC42, DLG1, FAT4, HBA-X, HBZ, PATJ, SARS1, SCRIB, TAFAZZIN
